Organism: Homo sapiens
Source: Rat Genome Database disease ontology annotations
Evidence codes: EXP inferred from experiment; IAGP association of genotype and phenotype; IDA direct assay; IEP expression pattern; ISO sequence orthology; ISS sequence or structural similarity

Genes annotated directly (57):
- APOE (apolipoprotein E): onset, IAGP PMID:15328426
- BDNF (brain derived neurotrophic factor): severity, IEP PMID:18830907
- BST2 (bone marrow stromal cell antigen 2): IEP PMID:30249485
- C3 (complement C3): ISO PMID:17675493
- CA1 (carbonic anhydrase 1): IDA PMID:12806141
- CA2 (carbonic anhydrase 2): IDA PMID:12806141; IDA PMID:15831920
- CAST (calpastatin): IDA PMID:15540513
- CCR5 (C-C motif chemokine receptor 5): IAGP PMID:12412204
- CD40LG (CD40 ligand): IEP PMID:12472667
- CRP (C-reactive protein): IEP PMID:16013223; IEP PMID:2353152
- CTLA4 (cytotoxic T-lymphocyte associated protein 4): IEP PMID:12528117 | susceptibility, IAGP PMID:16869018
- CYP1A1 (cytochrome P450 family 1 subfamily A member 1): IAGP PMID:12590982
- DGKQ (diacylglycerol kinase theta): EXP from CTD PMID:24097067
- FAS (Fas cell surface death receptor): IEP PMID:9890678; ISO PMID:11157873; ISO PMID:9870874; 1 more
- FCGR2A (Fc gamma receptor IIa): EXP from CTD PMID:24097067
- GDNF (glial cell derived neurotrophic factor): IEP PMID:9853108
- GTF2I (general transcription factor IIi): EXP from CTD PMID:24097066
- HLA-DQA1 (major histocompatibility complex, class II, DQ alpha 1): susceptibility, IAGP PMID:11555411; IAGP PMID:21315052
- HLA-DQB1 (major histocompatibility complex, class II, DQ beta 1): IAGP PMID:8468491 | susceptibility, IAGP PMID:17489060; IAGP PMID:21315052
- HLA-DRB1 (major histocompatibility complex, class II, DR beta 1): susceptibility, IAGP PMID:11555411
- HMOX1 (heme oxygenase 1): treatment, ISO PMID:24941846
- HNRNPH1 (heterogeneous nuclear ribonucleoprotein H1): IDA PMID:19264855
- ICAM1 (intercellular adhesion molecule 1): IEP PMID:11359451; ISO PMID:15037117 | treatment, ISO PMID:21589878
- IFNG (interferon gamma): IEP PMID:28421993; ISO PMID:15584966
- IL10 (interleukin 10): IAGP PMID:12233881
- IL12A (interleukin 12A): EXP from CTD PMID:24097067
- IL13 (interleukin 13): IEP PMID:12051401
- IL17A (interleukin 17A): ISO PMID:21182786
- IL18 (interleukin 18): IEP PMID:23906036
- IL1RN (interleukin 1 receptor antagonist): IAGP PMID:9646842; IEP PMID:11527941
- IL23R (interleukin 23 receptor): IEP PMID:22262980
- IL6 (interleukin 6): IEP PMID:11426023 | severity, IAGP PMID:11426023
- IRAK1BP1 (interleukin 1 receptor associated kinase 1 binding protein 1): EXP from CTD PMID:24097067
- ITSN2 (intersectin 2): EXP from CTD PMID:24097067
- LTA (lymphotoxin alpha): IEP PMID:20952683; ISO PMID:20952683 | susceptibility, IAGP PMID:22294627
- MMP3 (matrix metallopeptidase 3): IEP PMID:19332626
- MMP9 (matrix metallopeptidase 9): IDA PMID:9923658; IEP PMID:15316122
- MUC16 (mucin 16, cell surface associated): IEP PMID:19122828
- MUC19 (mucin 19, oligomeric (gene/pseudogene)): IEP PMID:18184611; ISS from MouseDO
- MUC5AC (mucin 5AC, oligomeric mucus/gel-forming): IEP PMID:18184611
- NCF1 (neutrophil cytosolic factor 1): EXP from CTD PMID:28135245
- NEFL (neurofilament light chain): IEP PMID:32423153
- NFKBIA (NFKB inhibitor alpha): ISO PMID:20696914; ISS from MouseDO
- PHIP (PHIP subunit of CUL4-Ring ligase complex): EXP from CTD PMID:24097067
- PON1 (paraoxonase 1): IEP PMID:20497955
- PRDM1 (PR/SET domain 1): EXP from CTD PMID:24097067
- PTPN22 (protein tyrosine phosphatase non-receptor type 22): IAGP PMID:16163373
- PTTG1 (PTTG1 regulator of sister chromatid separation, securin): EXP from CTD PMID:24097067
- REG1A (regenerating family member 1 alpha): IEP PMID:19016805
- SELP (selectin P): IEP PMID:19832990
- STAT4 (signal transducer and activator of transcription 4): EXP from CTD PMID:24097066 | susceptibility, IAGP PMID:18273036; IAGP PMID:20535138
- TGFB1 (transforming growth factor beta 1): ISO PMID:9358754; ISS from MouseDO | severity, ISO PMID:7554451
- TNF (tumor necrosis factor): IAGP PMID:22703762 | treatment, ISO PMID:24941846
- TNFAIP3 (TNF alpha induced protein 3): EXP from CTD PMID:24097066
- TNIP1 (TNFAIP3 interacting protein 1): EXP from CTD PMID:24097067
- VIM (vimentin): IDA PMID:6352937
- VIP (vasoactive intestinal peptide): ISO PMID:22059987

Genes annotated directly: ISS from MouseDO (15):
TNFSF13B, RORC, CCR7, IL4, IL2, CYP19A1, THBS1, ID3, IL2RA, E2F1, SATB1, TRAF3IP2, ST14, MAP3K14, AIRE

Shown not to apply (4):
- CCR5 : no association, IAGP PMID:23773920
- LTA : no association, IAGP PMID:22294627
- PTPN22 : no association, IAGP PMID:15933742
- STAT4 : no association, IAGP PMID:20360187

Disease: Sjogren's syndrome
An autoimmune disease that involves attack of immune cells which destroy the exocrine glands that produce tears and saliva.
Identifier: DOID:12894
Synonyms: Sicca Syndrome; Sjogren Syndrome; Sjögren syndrome; xerodermosteosis
Parent terms: is a autoimmune disease of exocrine system; is a dry eye syndrome; is a rheumatoid arthritis; is a Xerostomia
